# SLC16A1-AS1

Organism: Homo sapiens
Source: Enrichr library lncHUB lncRNA Co-Expression
Set type: genes whose expression correlates most with the named gene across public RNA-seq samples
Resource: https://amp.pharm.mssm.edu/lnchub/

Genes (100):
SPDYE2B, SPDYE9, SPDYE21, WDR27, DCLRE1C, CLSPN, RBM33, ARL17A, ATAD5, SPDYE8, S100PBP, ZNF26, TAF1D, LY6G5B, RBM26, ADAT2, STK4, SLC71A3P, AGO2, TNRC6B, HELB, RC3H1, WDPCP, C6orf163, ZMYM1,
SPDYE5, MSH5, CD160, UBE3D, BTBD18, LRIG2, FOXN2, CEP57L1, CEP295, POU5F2, POLQ, ANKRD61, DNHD1, NOL9, TYW5, SLC60A2, SPATA31G1, PHYKPL, MPHOSPH9, HSPBAP1, BRCA2, RBM15, TICRR, NABP1, TRMT13,
FANCA, ZGRF1, FANCB, INO80D, CRLF3, PPARGC1B, NAA25, XRCC2, SPDYE1, OCLM, SIKE1, METTL8, OTULIN, TCERG1, ZNF460, NEMP2, KNTC1, RBL1, SLFNL1, GCNT7, LYAR, GEN1, ANKRD36B, TUT4, SPDYE2,
NUTM2G, NPIPB5, SASS6, AGO3, RPA4, MEMO1, SLC16A1, ZNF280C, CEP152, POU2F1, ANKRD36, MMS22L, SUMO4, C11orf65, ZNF326, TEX10, RBM28, SPDYE16, SCLT1, RPAP2, ZC3HAV1L, EBLN2, PRPF38B, SPDYE6, ANAPC1
